Organism: Xenopus laevis
Source: Gene Ontology annotations
Aspect: molecular function
Evidence codes: IEA electronic annotation

Genes annotated directly (1):
- mvd.L: enables, IEA

GO term: diphosphomevalonate decarboxylase activity
Catalysis of the reaction: (R)-5-diphosphomevalonate + ATP = ADP + CO2 + H+ + isopentenyl diphosphate + phosphate.
Identifier: GO:0004163
Parent terms: is a carboxy-lyase activity
